# WAY-351489

Organism: Homo sapiens
Source: Probes & Drugs

Targets (6):
- LMNA (lamin A/C): biochemical pActivity 4.45
- KMT2A (lysine methyltransferase 2A): biochemical pActivity 5.4
- RORC (RAR related orphan receptor C): biochemical pActivity 4.85
- GAA (alpha glucosidase): biochemical pActivity 4.3
- MEN1 (menin 1): biochemical pActivity 5.4
- FFP: biochemical pActivity 4.05
